Organism: Homo sapiens
Source: miEAA, NPInter mature

microRNAs (2):
- hsa-miR-92a-1-5p
- hsa-miR-155-3p

microRNA set: ZNF98
